Curated Gene Ontology annotations of one organism
Evidence codes: ISS sequence or structural similarity

social behavior (biological process, GO:0035176)
- Gp-9 (Pheromone-binding protein Gp-9): involved in, ISS

extracellular region (cellular component, GO:0005576)
- Gp-9: located in, ISS

Organism: Solenopsis electra
